Set: Ursodeoxycholic acid 3-sulfate
Species: Homo sapiens
Database: Harmonizome dataset HMDB Metabolites of Enzymes
Link: http://www.hmdb.ca/metabolites/HMDB02642
Set type: metabolite
Association: protein-metabolite associations by manual literature curation
Measurement: association by literature curation

Genes (9):
FABP6, ABCC3, SLCO1B3, SLCO1B1, SLC10A1, SLC10A2, SLCO4A1, ABCB11, SLCO1A2
